Set: Benign metastasizing leiomyoma
Species: Homo sapiens
Database: Enrichr library Rare Diseases AutoRIF Gene Lists
Set type: genes associated with a disease
Resource: https://amp.pharm.mssm.edu/geneshot/

Genes (34):
- ACR (acrosin)
- ACTA2 (actin alpha 2, smooth muscle)
- AGA (aspartylglucosaminidase)
- BLMH (bleomycin hydrolase)
- BMP8B (bone morphogenetic protein 8b)
- C2 (complement C2)
- C3 (complement C3)
- CD34 (CD34 molecule)
- CEACAM5 (CEA cell adhesion molecule 5)
- CYP19A1 (cytochrome P450 family 19 subfamily A member 1)
- FES (FES proto-oncogene, tyrosine kinase)
- GAL (galanin and GMAP prepropeptide)
- GAN (gigaxonin)
- HMGA1 (high mobility group AT-hook 1)
- HMGA2 (high mobility group AT-hook 2)
- HP (haptoglobin)
- IMP3 (IMP U3 small nucleolar ribonucleoprotein 3)
- IVL (involucrin)
- KIT (KIT proto-oncogene, receptor tyrosine kinase)
- LRP2 (LDL receptor related protein 2)
- MAL (mal, T cell differentiation protein (MAL blood group))
- MED12 (mediator complex subunit 12)
- MKI67 (marker of proliferation Ki-67)
- MPL (MPL proto-oncogene, thrombopoietin receptor)
- MSC (musculin)
- MTOR (mechanistic target of rapamycin kinase)
- NODAL (nodal growth differentiation factor)
- POR (cytochrome p450 oxidoreductase)
- PTEN (phosphatase and tensin homolog)
- SMAD2 (SMAD family member 2)
- STMN1 (stathmin 1)
- TEC (tec protein tyrosine kinase)
- UGT1A8 (UDP glucuronosyltransferase family 1 member A8)
- VIP (vasoactive intestinal peptide)
